Organism: Homo sapiens
Source: Rat Genome Database disease ontology annotations
Evidence codes: EXP inferred from experiment; IAGP association of genotype and phenotype; IEP expression pattern; ISO sequence orthology; ISS sequence or structural similarity

Genes annotated directly (7):
- CDKL5 (cyclin dependent kinase like 5): EXP from CTD PMID:19241098
- GABRB3 (gamma-aminobutyric acid type A receptor subunit beta3): EXP from CTD PMID:15878204
- GABRG3 (gamma-aminobutyric acid type A receptor subunit gamma3): IAGP from ClinVar PMID:25741868
- MECP2 (methyl-CpG binding protein 2): IAGP from ClinVar PMID:10508514; IAGP from ClinVar PMID:11283202; IAGP from ClinVar PMID:28492532; 1 more
- RNF4 (ring finger protein 4): IEP PMID:15014980
- SNRPN (small nuclear ribonucleoprotein polypeptide N): ISS from MouseDO
- UBE3A (ubiquitin protein ligase E3A): EXP from CTD PMID:15878204; IAGP from ClinVar; IAGP from OMIM; 15 more | treatment, ISO PMID:25470045; ISO PMID:25866966

Disease: Angelman syndrome
A syndrome that is characterized by delayed development, intellectual disability, severe speech impairment, and problems with movement and balance.
Identifier: DOID:1932
Synonyms: AS; happy puppet syndrome; puppet children; puppetlike syndrome; UBE3A-RELATED CONDITION
Parent terms: is a chromosomal disease; is a syndrome; is a movement disease; is a Multiple Abnormalities
